Disease: Intussusception
Species: Homo sapiens
Database: DisGeNET, all sources
UMLS: C0021933
Class: Disease or Syndrome

Score 0.1 to 0.3 (6):
STK11, BMPR1A, PDGFRA, PTEN, GREM1, ARID1B

Score below 0.1, mostly text-mined (18):
ADAM10, ALB, APC, GCG, GOT2, MEFV, NOTCH1, PCYT1A, CXCL12, TAC1, NR2F2, THY1, TLR4, VEGFA, VIP, DESI1, SLC35G1, CERNA3
